F36P
Homo sapiens, Harmonizome dataset CCLE Cell Line Gene Expression Profiles

A immortal human bone marrow-derived cell line cell that has the characteristics: GM-CSF- or IL-3-dependent cell line. Differentiate to erythoid cells with erythropoietin. (Cell Line Ontology, CLO_0051549)

Set type: cell line
Association: gene-cell line associations by differential expression of gene across cell lines
Measurement: gene expression by microarray

High expression (698):
SACK1A, AVP, PRG3, ADGRE3, SPTB, TENT5D, TVP23A, CASS4, AMHR2, PLCL1, TFR2, MAN2A2, EMID1, MORN4, KCNH2, UBXN6, HEBP1, TXN2, OPA1, MAP2K2, DSTNP2, ODAD4, MRAP2, FAM178B, SNAP23,
USP25, GATAD2A, LRBA, PRPSAP1, DTWD2, APOL4, PRG2, DRC7, ENTHD1, AHSP, GYPA, TMEM232, GDPD1, SLC11A1, GBGT1, PISD, ZNF252P-AS1, ZNF609, CHAF1A, STX10, ATP6V0A2, UBAC1, ECSIT, YJU2, MZT1,
PPM1H, FAXDC2, DPH5, UROS, CHPT1, P2RY14, REDIC1, LOC100507530, PLCXD1, LEPR, ACTN2, ASB12, HBQ1, LYL1, CKM, SLC25A48, DNM2, LOC100507501, AMBRA1, GM2A, CHST3, ALAD, ANKRD27, GET1, NIPSNAP3A,
RHBDD1, XK, RAD23A, CITED1, MYO9B, PDIK1L, LARP1, FAM53B, CLEC4M, MYL4, ALAS2, SWT1, JAK2, APOE, VHL, OSBPL6, HEPH, KEL, EPS15, SNHG32, HSPA9, SEPTIN12, TMEM207, KXD1, HBG2,
YIPF2, OGFOD2, PTP4A2, UMOD, HPS1, MTHFR, FECH, HINT1, TBPL1, TTC28-AS1, CSF2RA, NSMAF, PPOX, HMBS, PKLR, SIGLEC10, LRTM1, GYPB, SPMIP2, GRAP2, TMCC2, MPP1, ATG13, PRKCSH, EPOR,
STAR, CD4, SAMSN1, GFI1B, RNF130, UBQLNL, P2RX7, C5AR1, MARCHF3, CALHM6, FAM20B, TRIM5, GYPE, APBA2, NT5M, ELOF1, ZDHHC14, GBA2, TTC38, UTY, CLIC2, TET3, RHOXF1, FAM24B, EPHA3,
F8, THEMIS2, LOC100506014, ERMAP, RPL4, FAM162B, TAL2, EPB42, PRKCB, MTHFD1L, C4orf33, SFRP5, NIPSNAP3B, PSMG1, EPB41, NBAS, RCL1, RPL13P5, PTBP3, SIRAL2, CHID1, LCP2, PPARA, RHD, NEO1,
YPEL4, LOC100506827, SNHG1, BLVRB, USP51, CPA3, PLEKHM2, CYP3A43, GATA1, SUGP1, BEX4, KCNT2, TM6SF1, KLF3, TSPAN32, SIGLEC6, TUBAL3, USP15, CA4, VSIG4, EMILIN2, PAPSS1, NARF, TBC1D24, MORC3,
TBC1D22B, CCNY, ANK1, NUDT4, PIBF1, PRKAB1, TMEM38B, TRIM10, C15orf61, ZIM3, RFESD, GPR85, COMMD6, TRDN, RXFP1, LOC100505564, ANKRD34C, ESR2, COL23A1, CA1, GK, RNF41, PLXNC1, PLGRKT, RELN,
ARHGAP27P1, RPL31, ARMC6, COPG2, TRIM6, P4HB, TRAK2, SH2D1B, TRIB3, PLTP, SPAST, ZNF276, SRP72, ICAM4, NRDC, KMT5A, CPVL, OTOF, CFP, KIF5A, SIGLEC11, IKZF4, PTPRC, CYTL1, SRL,
ACSM3, KLF1, WARS1, ZBTB48, CREBBP, KCNQ4, TRAV25, SLC35E1, GGTA1P, N4BP2L1, PPIP5K2, CLCA1, RSL24D1, FURIN, ERFE, CDC42SE2, IL23R, JDP2, RNF24, TMEM268, ZNF408, C2orf68, ABCB10, PCED1B, BSDC1,
VAPA, DYNLT5, DEPDC4, RPL37A, UROD, ZFY, RENBP, MCRIP1, PIEZO2, LOC100506548, ST3GAL2, PLVAP, HDAC6, KLHDC7B, COL6A5, AFP, IL5RA, ST7, SPTA1, PDIA2, RTN3, GRIK5, CMBL, VSIR, KCNK1,
PTPN9, PDE4DIP, LRRC25, LOC286367, WDR31, LOC286149, SLC30A10, CXorf38, STRN, STK11, GP9, RAB33B, HK1, CCL23, SERPINC1, HBBP1, MINAR1, CSF2RB, OGFOD3, IL7, PRKAR2B, CREG1, SH3BGRL2, ZNF490, TMEM91,
TRIR, HPSE2, CNNM3, LOC644794, LOC283070, DDX49, TMEM217, LOC731424, LOC81691, CPXM1, RAP2B, LOC401134, DENR, HLA-DQB1, CPB1, HAPLN4, GP1BA, MED30, ZBED1, KLF12, TRMT1, CGGBP1, CPZ, ZNF627, BUD31,
ECPAS, SLC9B2, MPIG6B, USP26, CR1L, USE1, CAB39, MAU2, FKBP8, C9orf57, SUSD1, ELAPOR2, ERMN, PIM1, ICAM5, DEFB124, GSTO1, LOC100506844, ROBO2, CLEC4D, MRPL34, IFNA21, HPGDS, CRISP3, FREM1,
ITGA2B, PARVB, DHRS11, LXN, MLLT10, EIF3D, RFK, OLA1, MAML3, PGLS, WDR93, PDCD2, HDAC7, GP6, CPOX, CSF3R, RAPGEF2, EPB41L4A-AS1, SF3A1, ZNF788P, GAB2, CORO7, RHCE, LOC100130219, MOB1B,
HEPACAM2, RHAG, LHPP, LOC100130691, SLC29A1, CSMD3, SLC25A6, SVOPL, KDM1B, SMARCA2, CFAP210, ESYT1, ITM2A, TRAPPC6B, CRNDE, EIF1, SUCNR1, LRRC8D, LNP1, TESPA1, RIPOR3, LCA5, DENND5A, ATF6, GSDMD,
SLC10A4, NFE2, ANKRD9, PPHLN1, PSTPIP2, ZNF136, SMARCA4, MAN2B1, TP53INP1, ZSWIM3, USP20, ESRRB, GALC, SMYD3, SLC66A2, SLC8B1, CCR4, FPR3, PSD2, PGPEP1, RNF215, UBE2F, EIF3L, CLCN5, SLC25A42,
CAMK1D, GSR, UBE2L3, PABIR3, RNASE1, DDOST, GYPC, NTRK1, TYROBP, CRYM, MAN1A1, SCARNA2, PIP4K2A, SLC13A3, GALM, WDR45, GOLIM4, LSM4, MPND, TOR2A, HSD17B11, WDR83OS, TMEM164, H1-0, DIS3,
SKA1, CPED1, ZNF461, ZFPM1, PLXNA2, SLC6A19, CPNE9, PHACTR4, XPNPEP1, RGS10, VPS37B, ANGPTL6, SMAP2, SMIM15, PLBD2, COL2A1, SOX21, RNF220, TLN1, CNRIP1, HLA-DRB1, SLC27A2, SCYL2, ARFGAP2, THRSP,
SLC18A2, PTGER3, AGPAT5, RNF208, CDKL3, BLTP3A, MLC1, SIRPG, TENM1, AARSD1, CEP57L1, ANGPT2, TUBB1, SAXO4, DCAF15, ST6GALNAC1, HSPA5, CISH, OSM, ECI1, PSMA8, HBB, NKAPP1, PHACTR2, HINT2,
ZRANB1, RASSF5, DDA1, HSPA13, ARRDC4, STK26, NFKBIL1, ASH2L, GABRB2, RAB27A, BMX, SIRT6, ZNF521, C1RL, HDC, SNHG8, ADCK1, C12orf42, GCSAML, MED25, RPL8, SMIM10, PLAGL1, VPS28, SPIN4,
TLK1, ALOX5, DDX59, CMPK2, GMPPA, ASAH1, ATP5MC2, COLEC11, MIIP, RPS4Y1, HTRA2, IL18R1, FBXO30, IL18RAP, FAM117A, TAL1, MRPL48, NCOA1, FAM78A, ABHD8, ICAM2, SELPLG, SDCCAG8, OSBP2, SARS1,
ITGB2, ERP29, TAF1L, ASB8, HDGFL2, ART4, ASIC3, LINC01590, TRAF7, PCYT1B, LOC100506405, APOBEC3C, LOC646762, ZNF252P, ACP5, SLC4A1, HLA-DPA1, SIAH2, ZNF257, INHBE, SCARNA17, RGS9BP, TNFSF13B, USP48, GLOD5,
ATP7B, CCDC169, SNHG12, CDT1, PLA2G6, PPP4R3B, CFAP161, ADCY7, DCAF17, CD33, ACRBP, ADORA3, CD74, APOC1, NLRP12, SUGP2, CCNI, CD36, OR3A2, EIF3H, HYOU1, TRAF3IP2-AS1, CD164, EIF4EBP1, GPX3,
TAC3, PSMF1, JUND, NUDT19, ST13, UBE2L6, CRTC1, CABIN1, FCGRT, SCAF8, TMEM242, TAF8, MALRD1, LYN, ESPN, HERC1, TTC7B, MEX3B, GDPD5, FOXH1, SOCS1, TRANK1, TTYH2, SVBP, CBR4,
MAP1S, ARG2, THAP2, ANKRD55, EPHA5, PEAR1, RAP2C, SLC9B1, MINPP1, MAPRE3, ALB, HMBOX1, FLACC1, MYO18B, ESAM, STXBP5, GAB3, CTNNBL1, MR1, CMTM5, TM9SF2, PPP1R3B, BORCS7, INPP5B, NBR2,
DCAF10, IGFBP2, CDIP1, MIER1, PTGS1, ALDH2, TNNI3, STARD8, GNPTAB, CENPH, CARD9, RTCA, FRY-AS1, PPIL3, COPE, SOCS2, LARS1, BLOC1S6, MARS1, IL9, COL19A1, RPS6KC1, ARNT

Low expression (327):
NR2C2AP, GABRA5, LOC100128993, PYY, SCAPER, FBXO3, MEP1A, DBI, MALT1, COQ9, NSD1, IWS1, PURB, ELANE, TNFAIP1, CEP78, FCHSD1, PRELID3A, ZFP90, TMEM14A, NF1, PROZ, LOC100505658, MIR3936HG, FAM161A,
MRPL57, ODF2L, DNAH11, RARS1, INE1, UQCR11, SPMAP2, MMP11, ZBTB7A, TIGAR, SPTAN1, TEFM, MAF, ARRDC3, ARHGEF3, GNB5, ANLN, AOAH, ZMIZ2, UBE2C, AACS, HOXA3, ALDH3A2, HDHD5, FAM221B,
KANK3, DALRD3, FABP3, PSMA2, HACL2, STK36, FBXL18, ERCC3, HUS1, ZNF552, PLP2, ORMDL3, FOXD3, PEX39, MRPL32, MED31, PSMD11, CCDC93, IL11, C3orf85, DBH-AS1, PHC3, FZD9, HCG26, ZNF827,
ECT2, TIFA, COL9A1, DNAJB1, RCAN3, C1QB, FADD, COPRS, C7orf25, VMO1, VMA12, INPP5F, LHX1, WDR54, AXIN2, PPP1R2C, MAMSTR, EHD4, TRIM41, IER5L, MT1M, GARIN1A, PAGE5, C8orf34, FAM120AOS,
PLXNA4, UVRAG-DT, PAM, AMOTL2, MAGIX, KIAA1191, OR2B2, ZNF232, ATP9A, DYNC1LI2, ZNF77, NOP9, TMEM243, DSCR8, SCN1B, BICD2, NKX2-5, TSSK2, PRKCA, NPDC1, DMXL2, UBL3, SALL4, IL17RA, COMMD9,
IL1RAPL1, SETD6, KCTD11, CYB5D1, RCCD1, FAM32A, MAP3K2, TMEM208, ADAMTS9-AS1, APP, PCNX2, AASDHPPT, CWC25, IAH1, FBXO21, BCL9L, PCDHA2, CETN2, NSRP1, NGB, RAB8A, PSMB3, POFUT4, ITK, PGM1,
SPTLC1, GFOD2, STUM, PHETA2, ADAMTSL2, KIAA0753, DUSP26, SNAPC4, MAFK, SNED1, LINC00543, HOXB1, SDF2, SLC25A34, B3GLCT, AP1S1, FAF2, PIAS3, COL15A1, TDRD5, YAE1, COX4I2, AMN, POLR2C, TTC39C,
FBP2, SLC7A6, AMZ2, MLN, SPTBN1, KLHL36, PRPF40A, GNG13, TOP6BL, NTN5, BOD1, IMPA2, MIR205HG, PTH, WDR33, JOSD2, QSER1, TUT7, CSTF3, DERL2, LOC100505474, ATR, IGHV4-34, ERGIC2, TRAPPC5,
MEAK7, TMEM256, KIF23, TMEM107, MIEN1, LOC100506331, SAP130, COMMD4, SOWAHC, GPRIN1, TCN2, MRPL50, PLD2, MREG, LRRC1, UTF1, CARD19, CYB5D2, ADGB, TXNDC17, KBTBD3, PREX2, TNRC6A, ZNF557, DENND2B,
TNPO1, RIF1, LOC285740, RHOBTB2, RASD2, CCDC126, SPOCD1, CRLF1, CIAPIN1, NUDT15, FBXL3, TRAV6, USB1, CBX2, DDR1, FOXR1, KLHL25, DPP7, PRP4K, CDKN3, WIZ, URGCP, MUCL3, MEX3D, ATOH1,
HABP4, PGM2L1, TRIM3, CMTM1, LYPD3, ZNF621, ETV3, LOC730101, FGGY, PACRG, C12orf75, KCNA6, LOC388780, TTLL5, DGKH, EIF4A2, TOMM7, CLTB, KLF13, IGIP, ZBTB41, OSBPL1A, NHSL1, MPLKIP, PAEP,
CTSF, FFAR4, ATP6V1D, HMMR, MYBPH, TMEM184A, SPAG1, SF3B3, SLC7A6OS, SPATS2L, NCBP3, LMLN, MAPK7, WFS1, FANCD2OS, ADCY3, SH2D5, SMYD4, IRS4, MTF1, KBTBD2, MFN1, TAF1C, POMP, RPH3A,
SLC35D4, TUBG2, BPHL, NTAN1, KANK4, TRIM47, CCM2, LOC100507461, CAMK2D, ITPR3, MEIOB, KIF3B, LINC01550, PDE11A, TMEM11, PET100, PARM1, PXDC1, LRTOMT, LOC100505841, LOC100652999, HAND1, LOC100507506, MORN1, NLRP10,
MS4A6E, RTKN
